# Recycling pathway of L1

Organism: Rattus norvegicus
Source: Reactome, Enrichment Map gene sets
Note: members projected from human orthologs

Genes (21):
Ap2a1, Ap2a2, Ap2b1, Ap2m1, Ap2s1, Clta, Cltc, Dnm1, Dnm2, Dnm3, Dpysl2, Ezr, Kif4a, Kif4b, L1cam, Mapk1, Msn, Numb, Rdx, Sh3gl2, Src

Identifier: R-RNO-437239.1
